Set: neuroborreliosis
Species: Homo sapiens
Database: Harmonizome dataset GeneRIF Biological Term Annotations
Set type: biological term
Association: gene-biological term associations from literature-supported statements describing functions of genes
Measurement: association by literature curation

Genes (11):
CXCL10 CCR5 CXCL11 B2M IL23A CXCL13 GSN IL21 TP53 CXCR3 ICAM1
